Organism: Homo sapiens
Source: Gene Ontology annotations
Aspect: biological process
Evidence codes: IDA direct assay; IEA electronic annotation

Genes annotated directly (2):
- PNP (purine nucleoside phosphorylase): acts upstream of or within, IDA PMID:6771276 | involved in, IDA PMID:6771276
- XDH (xanthine dehydrogenase): involved in, IEA

GO term: deoxyadenosine catabolic process
The chemical reactions and pathways resulting in the breakdown of deoxyadenosine, 2-deoxyribosyladenine, one of the four major nucleosides of DNA.
Identifier: GO:0006157
Synonyms: deoxyadenosine breakdown; deoxyadenosine catabolism; deoxyadenosine degradation
Parent terms: is a deoxyadenosine metabolic process; is a 2'-deoxyribonucleoside catabolic process; is a purine deoxyribonucleoside catabolic process
